GO term: regulation of epithelial cell proliferation
Species: Canis lupus familiaris
Database: Gene Ontology annotations
Description: Any process that modulates the frequency, rate or extent of epithelial cell proliferation.
Identifier: GO:0050678
Parent terms: is a regulation of cell population proliferation
Regulates: regulates epithelial cell proliferation
Child terms with annotated genes: regulation of endothelial cell proliferation (61); regulation of keratinocyte proliferation (18); regulation of mammary gland epithelial cell proliferation (5); regulation of urothelial cell proliferation (1); positive regulation of epithelial cell proliferation (67); negative regulation of epithelial cell proliferation (45); regulation of type B pancreatic cell proliferation (5); regulation of synoviocyte proliferation (1); regulation of sebum secreting cell proliferation (1); regulation of cholangiocyte proliferation (1); regulation of epithelial cell proliferation involved in lung morphogenesis (1); regulation of lens epithelial cell proliferation (2)
Aspect: biological process
Evidence codes: IEA electronic annotation

Genes annotated directly (3):
- FGFR2 (fibroblast growth factor receptor 2): involved in, IEA
- UHRF1 (ubiquitin like with PHD and ring finger domains 1): involved in, IEA
- SIX4 (SIX homeobox 4): involved in, IEA

Further genes annotated to more specific terms (123):
AGTR1, AKT3, ALOX5, APOE, APOH, AQP11, ATOH8, ATP5IF1, B2M, BMP4, C5AR1, CASK, CAV1, CAV2, CCL26, CCR3, CDH13, CDK6, CDKN2B, CLDN1, CNMD, DLL4, DUSP10, ECM1, EGF,
EGFR, EGR3, ERBB2, ERBB3, ERBB4, EXTL3, FGF10, FGFBP1, FLT1, FOXE3, GATA2, GATA3, GATA6, GDF2, GDF5, GHRL, GPR15LG, GPX1, HMGB1, HMGB2, HMOX1, HRAS, HTR2B, IGF2, IL26,
ITGA4, JCAD, KDR, KLF9, KRIT1, LEP, MED1, MMRN2, MYC, NFIB, NGFR, NOTCH2, NR1D1, NR4A1, NR4A3, NUPR1, NUS1, ODAM, OSR1, OVOL2, OVOL3, PDCD10, PDGFB, PDPK1, PEX2,
PGF, PIK3CD, PKHD1, PLCG1, PPP1R16B, PRKD1, PRKD2, PTPRN, RGCC, RREB1, RTN4, SAAL1, SCAND3, SCG2, SFRP1, SFRP2, SGPP2, SIRT6, SNAI2, SOX11, SOX9, SP1, SRSF6, STAT5A, STXBP4,
TCF7L2, TEK, TGFB1, TGFB2, TGM1, THBS1, THBS4, TINF2, TMIGD1, TNF, TNMD, VASH1, VDR, VEGFA, VEGFB, VEGFC, VEGFD, WNT5A, YAP1, ZFP36, ZFP36L1, ZNF580, ZNF703
